NB17
Homo sapiens, Enrichr library DepMap CRISPR GeneDependency CellLines 2023

Set type: genes whose CRISPR knockout reduces the fitness of a cancer cell line
Resource: https://depmap.org/

Genes (690):
ATP5MC2, GLRX3, METTL1, RSF1, GSTA3, TRIP13, TGIF2, PIAS4, NDUFB8, GON4L, ENTREP3, NDUFA13, CXXC1, RAB40B, MAF, TMEM273, SLC30A9, PTBP1, ATP5MK, PPCDC, PEX10, FANCM, BCL2, NDUFS3, NPHS1,
ATP13A1, PSPC1, SSX5, FZD2, EXO1, CHCHD10, COQ2, ADAT3, HSF1, DPM2, PKLR, HEATR6, DROSHA, RPS6KB1, NDUFV1, DMAC1, UBE2F, LCE2C, CENPX, TBKBP1, C17orf58, CHTOP, PNKP, PLEKHM1, ATG16L2,
LIAS, IGF2BP1, ATP8B2, ARID1A, COA3, TCEA2, CYB561, LDB1, CHTF18, PYCR1, SCYL1, GAL3ST2, FOSL1, TRIM47, RSAD1, FURIN, ACAD9, TRIM61, NPM1, PDK2, MTF1, MATR3, ABHD17A, FOXJ1, CASTOR2,
FSCN2, CUL2, PIH1D1, STUB1, ARID1B, BMPR1A, CYC1, HAND2, CDK10, ADAM11, SIGLEC11, UBE3D, SLC2A1, GET4, FN3K, GPR137, RFWD3, LIN54, TBC1D10C, TUBE1, LGALS3BP, KCNK7, RBM24, ZFAND5, MRPS35,
SLC25A10, NUBPL, FAAP24, MFF, NDUFAF3, YEATS2, NDUFA8, PALB2, TADA3, NDUFB5, DARS2, FGF19, PSTK, PARS2, CEPT1, PRCC, MDM4, AAAS, CDC42SE1, ARHGDIA, GATC, SMIM3, TCL1B, MDM2, UBE2V1,
NME2, ARHGEF5, TTC14, CITED4, INTS15, SHC1, SEPHS2, PGGHG, IGLL1, AURKAIP1, PGAM5, VPS54, HOXD11, THAP3, RPS2, DYRK2, NXT1, EXOC8, BRD7, CTDSP2, NDE1, NFE2L3, C6orf89, RBM4B, ARHGEF11,
UBE2Q1, HUS1, YWHAZ, WDR70, SLC33A1, DPY19L2, IDI1, RELA, LST1, NDUFB4, XRCC2, EXOC2, SPRN, KLHDC7B, GRAP, MIIP, CXADR, MICOS10, INS, GRIN2C, CNOT7, ASS1, COX11, RUSC1, MGAT1,
EMC8, MAPK8IP3, NOTUM, HOXC10, CHTF8, SCNM1, RPSA, TOR2A, ZFC3H1, USP17L10, SLC25A28, STEEP1, SUZ12, FIS1, RHOF, HOXC9, LIG1, GART, DPM3, SRRD, ZNF217, ADAM33, C1orf122, NDUFB1, MESD,
EEFSEC, IGF2BP2, ZNF236, CHD8, MTA2, LCMT1, NDUFS7, ANHX, INTS13, STAG2, ZEB1, APC2, MRPL46, CERK, TPRKB, NAMPT, EMC4, ATP23, UBE2Z, CTSF, ITPK1, SDHAF2, GSDMD, PSME2, CLK2,
MAGOHB, NPHP3, METTL5, KRTAP21-1, ERCC6L, ADM5, CACNA1B, FERMT3, PQBP1, IDH3A, JMJD6, SELENOO, ZBTB34, THEM4, CEP152, HNRNPR, LCN15, APP, PIGC, FN3KRP, HEXIM1, NAV1, HBS1L, RANBP9, POTED,
GBA1, MBTPS2, ORMDL1, LRPAP1, PCGF1, BCS1L, TMEM235, ASH2L, H2AC8, KAT6A, INTS10, RNF168, RWDD4, MED13, C1QBP, RBSN, TEDC1, PPM1G, COA7, KEAP1, EIF3K, HNRNPA1, ACHE, SCLY, H3-3B,
SPRR1B, EBF1, SDK2, RPL6, CBX2, PGLYRP3, STARD7, MBD3, IL9R, FEV, RAB10, PPM1D, IGLON5, PRDM10, CAMKK2, HS3ST3A1, DCUN1D1, IMPDH2, COXFA4, AVPR1A, MCMBP, RGP1, PPP6R3, FAM168A, MRM2,
MYT1, UQCRQ, RHBDF1, TUBA4A, LENG8, INPP5B, SLC25A38, IGF1R, CTBP2, MRPL9, ZSWIM4, USP32, DDN, CNFN, PPDPF, KDM5A, NONO, NAA38, MORF4L1, TPSAB1, SELENOI, SDHAF3, PPARGC1B, EEF1A1, TKT,
MIB2, OGA, ERC1, CEP55, SMG1, MPP3, UQCR11, MED7, CILP2, GGA3, CHCHD3, CCDC137, PEAR1, BRIP1, HLA-A, MIB1, SLC25A5, ZC3H3, BRPF1, RTTN, IGFBPL1, RESP18, TEN1, ARID2, HEATR3,
ENDOV, TIGD1, LIMD2, MYRF, CENPO, ZACN, EXOC4, EEF1AKMT3, SEPHS1, FAM185A, MUS81, KRTCAP2, KMT5B, MMP23B, TACC3, GATA3, KCNJ9, WDR73, MRPS18B, DNLZ, ISL1, BTBD7, ATXN7L3, EBF3, USE1,
INHBE, FGFRL1, SMARCA4, GFM1, TOR1AIP2, MAP1LC3B2, ENPP7, OTUD5, PPP6R2, OTUB1, HIGD2A, DGKA, SCAND1, QKI, VCF2, TDP2, PNISR, PTMS, XAGE3, DGCR6, KRTAP5-1, PHOX2A, SERF2, PTK6, DHX40,
NDUFC1, GATAD1, GMNC, FANCD2, PPY, MYCN, SP1, SLC29A2, AQP7, PCM1, MED19, NIPBL, EPHA10, RANBP1, TIGD5, NDUFAF4, TMEM201, IPO4, SCAF4, STIP1, POLR2M, WDR36, ATP5MGL, TMEM126B, CST6,
ZFP36L2, MRPL19, RAC3, POGZ, CDIN1, MAP3K11, DIDO1, PAIP1, IRS2, SAP130, TSGA10IP, ANXA9, SHLD2, ENDOG, HAPLN2, CD300LG, CENPF, FAM50A, FBLIM1, GATA2, SLC27A3, MMP17, RPRD1B, TMEM276, TNPO1,
MTIF2, UQCC3, DICER1, SINHCAF, KRT8, RPS10, TRIM9, WSB2, DPY30, ACD, SSBP3, BOK, NPB, SATB1, ZNF320, RPL13A, HAPSTR1, VPS52, MFSD11, RHOA, BARD1, NUP35, RPL7L1, INTS14, ABRAXAS1,
FSCN1, GNA13, YWHAG, HCN2, RAB13, LCE1F, EBPL, SELENOH, ZNF143, RBM33, SDHAF1, FERMT2, TIMMDC1, RASD2, ZNF511, CD276, NAF1, SDHB, KIF22, DOT1L, MRPL12, MRPL24, IRF7, SUMO2, PFKFB4,
SSBP1, FAM174C, LRP5, COX8A, D2HGDH, ASIC1, ADAMTSL5, BRD1, APPBP2, FADD, CIT, MAFG, HOXC5, OTX1, BTAF1, ATAD5, PTK2, ACR, CALCB, TMEM242, TEDC2, GTSE1, GCN1, WAPL, KRTAP10-9,
LCNL1, PIK3CA, GUSB, PHF23, CARD14, APOC1, GRN, SNRPD3, UBR5, QRICH1, CXCL2, VEGFB, CA5A, KIF14, ADAM21, UBAP2L, BTBD17, RPL21, TUBD1, PXMP2, RABGEF1, CCDC88B, LMTK1, SEPSECS, REV3L,
TPD52L2, GPC2, B4GALNT2, RPL15, DLD, AFF4, NDUFA2, SMAD4, RABL2B, CIAO2A, LARS2, KNTC1, PARP15, SREK1, EARS2, KMT2D, SLC38A2, DCST1, CNOT2, DDA1, SMARCC1, SAFB, LAMTOR5, LCE1B, KDM1A,
RNASEH2C, RRN3, BLTP2, THAP5, STX12, ZNF532, TOR4A, NTMT1, DEF8, TEPSIN, SAMD4B, SYNCRIP, SPRR1A, CTSK, SLC3A2, BLM, MIXL1, USH1G, LRP8, ASRGL1, SOX9, LRRC71, POM121, NDUFS1, NEUROD1,
FBXL18, ELOF1, AGPAT2, SRSF9, DRAP1, FNDC10, MUC20, MRPS25, SERP1, BCAS3, CDK5RAP3, DAGLB, EP300, AJM1, KAT7, CEP131, ATG12, PPCS, RPL36A, RNF123, C8orf33, CDK6, SNRNP48, NUP188, SDHA,
PHF12, SIRT7, MXRA7, FCGR1A, KATNB1, PPP1R1A, MICOS13, DSCC1, POLE3, AGAP2, MADCAM1, ADAMTSL4, CDK5R2, SLC25A51, LINGO3, PHC1, RUBCN, PTCD1, CREB1, HOXB3, GRK2, CENPP, RBM10, PPME1, CDC25A,
RBM4, RANBP3, ZDBF2, C19orf25, SNAP29, MRPL58, H3-4, CPOX, LAGE3, LSM12, CKS2, KIF18B, DNAJB6, INTS4, NR2C2AP, PC, BAP1, RPL23A, TSC22D2, H2AC7, JTB, VPS53, NFYA, MRPL44, SRRM2,
FAAP100, DDX28, PPIH, CHAMP1, DNM1, KLHDC3, ZBTB39, DOLK, ARMC6, PARK7, GLRX5, PDCD6IP, CD300C, RPL35A, OLA1
